extrinsic component of synaptic vesicle membrane
Canis lupus familiaris, Gene Ontology annotations

The component of the synaptic vesicle membrane consisting of gene products and protein complexes that are loosely bound to one of its surfaces, but not integrated into the hydrophobic region.

Identifier: GO:0098850
Parent terms: is a extrinsic component of organelle membrane; part of synaptic vesicle membrane
Aspect: cellular component
Evidence codes: IBA biological aspect of ancestor; IEA electronic annotation

Genes annotated directly (3):
- RPH3A (rabphilin 3A): is active in, IBA | located in, IEA
- ATM (ATM serine/threonine kinase): is active in, IEA
- DOC2A (double C2 domain alpha): located in, IEA
